Curated Gene Ontology annotations of one organism
Evidence codes: EXP inferred from experiment; IDA direct assay; IMP mutant phenotype; ISS sequence or structural similarity

ABC-type azole transporter activity (molecular function, GO:0140394)
- MDR1 (ABC multidrug transporter MDR1): enables, EXP PMID:25630649
- AFR1 (ABC multidrug transporter AFR1): enables, EXP PMID:25630649
- AFR2 (ABC multidrug transporter AFR2): enables, EXP PMID:25630649

D-amino-acid oxidase activity (molecular function, GO:0003884)
- DAO2 (D-amino-acid oxidase 2): enables, IDA PMID:26132227
- DAO3 (D-amino-acid oxidase 3): enables, ISS

D-aspartate oxidase activity (molecular function, GO:0008445)
- DAO1 (D-aspartate oxidase): enables, IDA PMID:26132227

glycine oxidase activity (molecular function, GO:0043799)
- DAO2: enables, EXP PMID:26132227

D-amino acid catabolic process (biological process, GO:0019478)
- DAO2: involved in, IDA PMID:26132227
- DAO1: involved in, IDA PMID:26132227

cellular detoxification (biological process, GO:1990748)
- DAO2: involved in, IMP PMID:26132227

detoxification (biological process, GO:0098754)
- DAO3: involved in, IMP PMID:26132227

nitrogen utilization (biological process, GO:0019740)
- DAO2: involved in, IDA PMID:26132227
- DAO1: involved in, IMP PMID:26132227

peroxisomal matrix (cellular component, GO:0005782)
- DAO2: located in, ISS
- DAO3: located in, ISS

plasma membrane (cellular component, GO:0005886)
- MDR1: located in, EXP PMID:25630649
- AFR1: located in, EXP PMID:25630649
- AFR2: located in, EXP PMID:25630649

Organism: Cryptococcus deuterogattii R265
